GO term: cellular response to corticosterone stimulus
Species: Rattus norvegicus
Database: Gene Ontology annotations
Description: Any process that results in a change in state or activity of a cell (in terms of movement, secretion, enzyme production, gene expression, etc.) as a result of a corticosterone stimulus. Corticosterone is a 21 carbon steroid hormone of the corticosteroid type, produced in the cortex of the adrenal glands. In many species, corticosterone is the principal glucocorticoid, involved in regulation of fuel metabolism, immune reactions, and stress responses.
Identifier: GO:0071386
Parent terms: is a response to corticosterone; is a cellular response to glucocorticoid stimulus; is a cellular response to mineralocorticoid stimulus; is a cellular response to alcohol; is a cellular response to ketone
Aspect: biological process
Evidence codes: IEP expression pattern; ISO sequence orthology

Genes annotated directly (5):
- Lmnb1 (lamin B1): involved in, IEP PMID:15755911
- Npas4 (neuronal PAS domain protein 4): acts upstream of or within, ISO
- Foxo3 (forkhead box O3): involved in, IEP PMID:23494228
- Grin2b (glutamate ionotropic receptor NMDA type subunit 2B): involved in, IEP PMID:19540859
- Atp2b1 (ATPase plasma membrane Ca2+ transporting 1): involved in, IEP PMID:10777776
